Organism: Homo sapiens
Source: Harmonizome dataset TargetScan Predicted Conserved microRNA Targets
Set type: microRNA
Association: target gene-microRNA associations predicted using conserved miRNA seed sequences
Measurement: association by computational motif search

Genes (244):
EPCAM, SCAF11, MCFD2, MED13, ABHD6, DNAJC21, SS18, LCORL, JAZF1, CACNA1B, PRDX3, SNAP25, PEA15, ATRX, CPSF6, SH3RF1, PCDH19, MAP3K1, SAMD8, CTC1, MAGEE1, TFG, SPATA2, CLK4, ZNF536,
FOXA1, ARL5A, BCL2L15, PLA2G7, POU2F3, MRC1, SLC17A6, SNCA, GRIA2, ATP2C1, GALNT13, AHCYL2, FOXG1, MKLN1, MAP3K9, BCAT1, SLC9A6, HACD3, ACVR2A, DCC, CPEB4, NFIB, RAB27B, ARHGAP36, MAP2,
PRRC2B, HNRNPR, CBLN2, FAM169A, CYRIB, MIDEAS, OAS2, VASH2, SH2D1A, DTX3L, PPM1H, CD109, CYBRD1, COL11A2, PROK2, XPR1, INAVA, PIGR, ZNF292, DYNC2LI1, ELOVL5, ANKRA2, ZNF217, ZBTB18, DPP8,
APH1A, KBTBD2, BPNT2, PRRC2C, CCND3, INSIG2, SMARCAD1, WAC, SKAP2, BACH2, DCP2, TMEM33, CDK6, HNRNPDL, PLEKHB2, SLC6A15, CEP104, GNPDA1, RDH10, KCMF1, C1orf52, OPCML, ASF1B, USP51, INSM2,
VAV3, GNS, DPYSL2, MVB12B, SLC39A10, RAP1B, DNAJC6, LAMP5, ESRRG, ZNF608, UNC13A, SPTLC1, TPD52, ERBB4, GABARAP, SMURF1, NOL4, USP10, AEBP2, MYLK4, TNRC6A, IQCJ-SCHIP1, SCHIP1, KAT7, CDK17,
WBP1L, TULP3, G3BP2, AP1S2, ZIC3, NEURL1, SEZ6L, RNF38, TSHZ3, KIF1A, EPB41L1, VCPIP1, TNRC6B, CTNNB1, UBE2F, CTNNBIP1, WDR7, RNF44, CELF1, ASH1L, KIF2A, CBLN4, ARK2C, MAGI1, EMX2,
MBNL2, VANGL2, ATP13A3, HAPSTR1, HIC2, PRTG, VTI1A, NKX2-4, FIGN, SF1, PIKFYVE, IMPACT, TRIM2, GPR88, CACNB2, KLHL24, TRERF1, APOOL, PACSIN1, NAGA, DNAAF9, PGAP1, NMT1, ZFHX4, SNX1,
GRIA4, AGPAT5, CNBP, FZD4, AGAP1, TRIM3, CLIP4, NR2F2, RC3H1, INSIG1, CALM3, SOX7, PRRG1, SZRD1, ENPEP, KRT3, GET4, TGM2, CLDN2, YTHDC1, CCDC6, OSBP, PATE2, SLC24A2, XKR6,
ACVR1C, PPARGC1B, CUL3, TMEM135, PTCHD1, CCDC68, TRIM44, ETV1, RAB6B, IKZF1, EML4, AGPS, MTDH, RLIM, FBXW2, FLT1, TOR1AIP2, CADM2, MTX3, TXLNA, CCND2, IGF2BP1, SEC14L5, SOX11, CUX1,
CPD, NPTX1, HYCC2, CAMK2D, TMEM182, GRID1, CBX5, PTPN14, ANKH, QKI, ZNF148, NFIA, MOB3B, TAOK1, USP46, B4GALT5, OSTM1, NFAT5, TMOD2

Set: hsa-miR-4705
Link: http://www.targetscan.org/cgi-bin/targetscan/vert_70/targetscan.cgi?mirg=hsa-miR-4705
